Organism: Homo sapiens
Source: miEAA, NPInter mature

microRNAs (42):
- hsa-miR-362-3p
- hsa-miR-4317
- hsa-miR-764
- hsa-miR-924
- hsa-miR-4290
- hsa-miR-4254
- hsa-miR-580-3p
- hsa-miR-411-3p
- hsa-miR-490-3p
- hsa-miR-329-3p
- hsa-miR-422a
- hsa-miR-3142
- hsa-miR-4306
- hsa-miR-2355-5p
- hsa-miR-378a-5p
- hsa-miR-3167
- hsa-miR-1226-3p
- hsa-miR-3169
- hsa-miR-222-3p
- hsa-miR-125a-3p
- hsa-miR-185-3p
- hsa-miR-4252
- hsa-miR-376a-3p
- hsa-miR-1248
- hsa-miR-376b-3p
- hsa-miR-3166
- hsa-miR-593-3p
- hsa-miR-3135a
- hsa-miR-4309
- hsa-miR-510-5p
- hsa-miR-876-3p
- hsa-miR-4280
- hsa-miR-1265
- hsa-miR-4291
- hsa-miR-221-3p
- hsa-miR-526b-3p
- hsa-miR-3184-5p
- hsa-miR-4264
- hsa-miR-3185
- hsa-miR-552-3p
- hsa-miR-936
- hsa-miR-1179

microRNA set: EDARADD
